Organism: Caenorhabditis elegans
Source: Alliance of Genome Resources disease annotations
Evidence codes: IEA electronic annotation

Associated genes (11):
- dhc-1 (Dynein heavy chain, cytoplasmic): implicated via orthology, IEA based on DYN1 (Sce)
- mec-12 (Detyrosinated tubulin alpha-3 chain): implicated via orthology, IEA based on TUB1 (Sce)
- tba-1 (Tubulin alpha chain): implicated via orthology, IEA based on TUB1 (Sce)
- tba-2 (Tubulin alpha-2 chain): implicated via orthology, IEA based on TUB1 (Sce)
- tba-4 (Tubulin alpha chain): implicated via orthology, IEA based on TUB1 (Sce)
- tba-5 (Tubulin alpha chain): implicated via orthology, IEA based on TUB1 (Sce)
- tba-6 (Tubulin alpha chain): implicated via orthology, IEA based on TUB1 (Sce)
- tba-7 (Tubulin alpha chain): implicated via orthology, IEA based on TUB1 (Sce)
- tba-8 (Tubulin alpha-8 chain): implicated via orthology, IEA based on TUB1 (Sce)
- tba-9 (Tubulin alpha chain): implicated via orthology, IEA based on TUB1 (Sce)
- wdr-62 (Cep57 centrosome microtubule-binding domain-containing protein;Protein kinase domain-containing protein;WD Repeat protein;WD_REPEATS_REGION domain-containing protein): implicated via orthology, IEA based on WDR62 (Hsa)

Further genes annotated to more specific terms (1):
- figo-1 (SAC domain-containing protein)

Disease: polymicrogyria
A brain disease that is characterized by malformation of the developing brain characterized by abnormal cortical lamination and an unusual folding pattern of the cerebral cortex such that all or part of the brain surface is taken up by an excessive number of small folds (gyri).
Identifier: DOID:0080918
Synonyms: Cerebral Micropolygyria; Cerebral Micropolygyrias; Cerebral Polymicrogyria; Cerebral Polymicrogyrias; Micropolygyria; Micropolygyrias
Parent terms: is a Malformations of Cortical Development, Group III
Child terms with annotated genes: bilateral parasagittal parieto-occipital polymicrogyria (1)
